Organism: Sus scrofa
Source: Gene Ontology annotations
Aspect: biological process
Evidence codes: IEA electronic annotation

Genes annotated directly (1):
- SLC9B2 (solute carrier family 9 member B2): involved in, IEA

GO term: lithium ion transport
The directed movement of lithium ion into, out of or within a cell, or between cells, by means of some agent such as a transporter or pore.
Identifier: GO:0010351
Synonyms: lithium transport
Parent terms: is a metal ion transport
